Organism: Homo sapiens
Source: Harmonizome dataset GWASdb SNP-Disease Associations
Set type: disease
Association: gene-disease associations by manual GWAS curation
Measurement: genetic association by data aggregation from genome-wide association and other genetic association studies

Genes (25):
MAML3 NHERF2 HLA-B PIEZO1 SLC17A3 ZNF385D REXO4 HECTD4 GPC5 NAA25 PTPN11 MYLK ZBTB16 ATXN2 TNFRSF1A AXIN1 SH2B3 NRP1 PDIA2 CD44 CSF1R RARRES1 FMN1 B4GALT1 ZNF532

Gene list: congenital heart disease
OMIM mapping confirmed by DO. [SN]. (Human Disease Ontology, DOID_1682)
Link: http://jjwanglab.org/gwasdb/gwasdb2/gwasdb2/go_trait/DOID:1682
